Gene set: CEM(WBbt:0005246)
Species: Caenorhabditis elegans
Database: WormEnrichr library Anatomic Associations WormBase 2018
Set type: genes associated with an anatomical structure

Genes (24):
atp-2 ccpp-1 ceh-30 cho-1 cil-7 cwp-5 daf-19 daf-37 flp-19 ida-1 klp-6 lov-1 nphp-1 nphp-2 nphp-4 osm-3 osm-6 osm-9 pkd-2 stam-1 tba-6 tbb-4 unc-17 unc-86
